Organism: Mus musculus
Source: CellMarker 2.0
Tissue: Brain
Condition: normal

Marker genes (2):
- Gap43 (growth associated protein 43): experiment (PMID 32773035); single-cell sequencing (PMID 26541607)
- Gng8 (guanine nucleotide binding protein (G protein), gamma 8): single-cell sequencing (PMID 26541607)

Cell type: Immature olfactory sensory neuron, Brain
Cell Ontology: CL:0000848
Papers: Single-cell transcriptomics reveals receptor transformations during olfactory neurogenesis. Science (New York, N.Y.) 2015 (PMID 26541607) | The role of the NMD factor UPF3B in olfactory sensory neurons. eLife 2020 (PMID 32773035)
